Organism: Homo sapiens
Source: miEAA, miRTarBase mature

microRNAs (11):
hsa-miR-1276, hsa-miR-3153, hsa-miR-4652-3p, hsa-miR-4668-5p, hsa-miR-4743-3p, hsa-miR-497-3p, hsa-miR-511-5p, hsa-miR-513b-3p, hsa-miR-6733-5p, hsa-miR-6739-5p, hsa-miR-6830-3p

microRNA set: DPP6
